Organism: Homo sapiens
Source: Harmonizome
Sets of proteins targeted by drugs by data aggregation

MK-571: ABCC2, CYSLTR1, ABCC1, USP1, VDR
DAUNORUBICINOL: AKR1A1
METHOXAMINE: ADRA1B, ADRA1A, ADRA1D
CP-1: HCRTR1, HCRTR2
TRILOSTANE: HSD3B2, HSD3B1, PTH, ESR2, NFE2L2, AR
DAMNACANTHAL: ALDH1A1, MAPT, VDR, EHMT2
CITRONELLOL: ALOX15
  A monoterpenoid that is oct-6-ene substituted by a hydroxy group at position 1 and methyl groups at positions 3 and 7. (Chemical Entities of Biological Interest Ontology, CHEBI_50462)
FLUROGESTONE ACETATE: AR
CYCLOOXYGENASE INHIBITOR: APLN, ITGB2, IL2, BDNF
DEXEFAROXAN: CHRNA4, ADORA2A, CYP2D6
CYPROTERONE: CYP2C9, AR, CYP2C19, CYP1A2, CYP2D6, CYP3A4
GALANTAMINE: ACHE, PRKCE, BCHE, APOE, CHRNA7, CYP2D6
SAMIDORPHAN L-MALATE: OPRD1, OPRK1, OPRM1
PERVILLEINE B: ABCB1
GARDENIN: SNCA, ALDH1A1
INTERFERON ALFACON-1: IFNAR2, IFNAR1
INAMRINONE LACTATE: PDE3A
BIFENAZATE: PPARD, NFE2L2, AR
DIANHYDROGALACTITOL: ACHE
NIHYDRAZONE: HTT, NFE2L2, AR
DP-VPA: ABAT
MRS1186: ADORA3
CALCIPOTRIENE: VDR, NFE2L2, AR
NU-7441: PRKDC, ATM, PIK3CA
MLN8054: AURKA
BIRELENTINIB: BTK
NCL-1: KDM1A
MRS1754: ADORA2B, ADORA1, ADORA3, ADORA2A
TECHNETIUM TC 99M SUCCIMER: A2M
MRS7469: ADORA1

Collection: DGIdb Drug Targets 2026
